GO term: xylitol metabolic process
Species: Rattus norvegicus
Database: Gene Ontology annotations
Description: The chemical reactions and pathways involving xylitol, a five-carbon sugar alcohol derived from xylose by reduction of the carbonyl group. It is as sweet as sucrose and is used as a noncariogenic sweetner and as a sugar substitute in diabetic diets.
Identifier: GO:0051164
Synonyms: xylitol metabolism
Parent terms: is a pentitol metabolic process
Child terms with annotated genes: xylitol catabolic process (1)
Aspect: biological process
Evidence codes: ISO sequence orthology

Genes annotated directly (1):
- Sord (sorbitol dehydrogenase): involved in, ISO
